Organism: Mus musculus
Source: Gene Ontology annotations
Aspect: biological process
Evidence codes: IEA electronic annotation; ISO sequence orthology; ISS sequence or structural similarity

Genes annotated directly (3):
- Afg3l1 (AFG3-like AAA ATPase 1): involved in, ISS
- Afg3l2 (AFG3-like AAA ATPase 2): involved in, ISS; IEA; ISO
- Slc25a39 (solute carrier family 25, member 39): acts upstream of or within, ISO

GO term: cellular response to glutathione
Any process that results in a change in state or activity of a cell (in terms of movement, secretion, enzyme production, gene expression, etc.) as a result of a glutathione stimulus.
Identifier: GO:0072753
Parent terms: is a response to glutathione; is a cellular response to nitrogen compound; is a cellular response to oxygen-containing compound
